Organism: Homo sapiens
Source: miEAA, miRTarBase mature

microRNAs (3):
hsa-miR-19b-3p, hsa-miR-335-5p, hsa-miR-19a-3p

microRNA set: SBF2
